Compound: SB-682330-A
Species: Homo sapiens
Database: DSigDB
Evidence: kinase inhibitor profiling, GSK panel

Targets (1):
- BRAF (B-Raf proto-oncogene, serine/threonine kinase): 13.82% of control activity at 1uM; 14.97% of control activity at 1uM
